Relations of Homo sapiens HMGN2P46 in curated interaction databases, through Pathway Commons

HMGN2P46 interacts with ELAVL1 (BioGRID) [PMID 19322201].